# Varicella zoster

Organism: Homo sapiens
Source: Enrichr library DisGeNET
Set type: genes associated with a disease
Resource: https://www.disgenet.org

Genes (49):
- ACKR1 (atypical chemokine receptor 1 (Duffy blood group))
- AFP (alpha fetoprotein)
- ALB (albumin)
- APOE (apolipoprotein E)
- ATM (ATM serine/threonine kinase)
- BRCA2 (BRCA2 DNA repair associated)
- CCR5 (C-C motif chemokine receptor 5)
- CD59 (CD59 molecule (CD59 blood group))
- CD80 (CD80 molecule)
- CPS1 (carbamoyl-phosphate synthase 1)
- CSF2 (colony stimulating factor 2)
- CTTNBP2 (cortactin binding protein 2)
- DNAJC28 (DnaJ heat shock protein family (Hsp40) member C28)
- ERVK-11 (endogenous retrovirus group K member 11)
- ERVK-19 (endogenous retrovirus group K member 19, envelope)
- ERVW-1 (endogenous retrovirus group W member 1, envelope)
- FAM3B (FAM3 metabolism regulating signaling molecule B)
- FCGR3A (Fc gamma receptor IIIa)
- FCGR3B (Fc gamma receptor IIIb)
- FLNB (filamin B)
- GP2 (glycoprotein 2)
- GP5 (glycoprotein V platelet)
- GSTK1 (glutathione S-transferase kappa 1)
- H2AX (H2A.X variant histone)
- HCFC1 (host cell factor C1)
- HLA-DRB1 (major histocompatibility complex, class II, DR beta 1)
- IDE (insulin degrading enzyme)
- IRF1 (interferon regulatory factor 1)
- KIR2DS1 (killer cell immunoglobulin like receptor, two Ig domains and short cytoplasmic tail 1)
- KIR3DL2 (killer cell immunoglobulin like receptor, three Ig domains and long cytoplasmic tail 2)
- KLRC4-KLRK1 (KLRC4-KLRK1 readthrough)
- KLRK1 (killer cell lectin like receptor K1)
- LAMC2 (laminin subunit gamma 2)
- MAPK3 (mitogen-activated protein kinase 3)
- MSMB (microseminoprotein beta)
- MST1 (macrophage stimulating 1)
- MTR (5-methyltetrahydrofolate-homocysteine methyltransferase)
- NFKB1 (nuclear factor kappa B subunit 1)
- NXF1 (nuclear RNA export factor 1)
- PML (PML nuclear body scaffold)
- SCT (secretin)
- SEC14L2 (SEC14 like lipid binding 2)
- SLCO6A1 (solute carrier organic anion transporter family member 6A1)
- SSBP1 (single stranded DNA binding protein 1)
- TFRC (transferrin receptor)
- TLR3 (toll like receptor 3)
- TMPRSS13 (transmembrane serine protease 13)
- USF1 (upstream transcription factor 1)
- USO1 (USO1 vesicle transport factor)
